# negative regulation of telomere single strand break repair (GO:1903824)

Organism: Homo sapiens
Source: miEAA, GO Annotations indirect mature

microRNAs (84):
- hsa-miR-106a-3p
- hsa-miR-122-5p
- hsa-miR-1225-3p
- hsa-miR-1228-5p
- hsa-miR-1233-3p
- hsa-miR-124-3p
- hsa-miR-1247-3p
- hsa-miR-1248
- hsa-miR-125a-3p
- hsa-miR-129-5p
- hsa-miR-130a-3p
- hsa-miR-130b-3p
- hsa-miR-139-3p
- hsa-miR-15b-5p
- hsa-miR-1827
- hsa-miR-183-5p
- hsa-miR-203b-3p
- hsa-miR-218-5p
- hsa-miR-23a-3p
- hsa-miR-26b-5p
- hsa-miR-301a-3p
- hsa-miR-301b-3p
- hsa-miR-3120-5p
- hsa-miR-3135b
- hsa-miR-3652
- hsa-miR-3664-5p
- hsa-miR-3666
- hsa-miR-378a-5p
- hsa-miR-3929
- hsa-miR-3934-5p
- hsa-miR-3940-3p
- hsa-miR-4252
- hsa-miR-4295
- hsa-miR-4430
- hsa-miR-4433a-3p
- hsa-miR-4478
- hsa-miR-4522
- hsa-miR-454-3p
- hsa-miR-4635
- hsa-miR-4649-3p
- hsa-miR-4680-5p
- hsa-miR-4683
- hsa-miR-4722-5p
- hsa-miR-4768-3p
- hsa-miR-4793-3p
- hsa-miR-485-5p
- hsa-miR-504-3p
- hsa-miR-508-5p
- hsa-miR-5088-3p
- hsa-miR-5197-5p
- hsa-miR-541-3p
- hsa-miR-542-3p
- hsa-miR-5692a
- hsa-miR-572
- hsa-miR-593-5p
- hsa-miR-6134
- hsa-miR-6510-3p
- hsa-miR-6512-3p
- hsa-miR-654-5p
- hsa-miR-661
- hsa-miR-665
- hsa-miR-6720-5p
- hsa-miR-6742-3p
- hsa-miR-6746-5p
- hsa-miR-6776-5p
- hsa-miR-6790-3p
- hsa-miR-6808-5p
- hsa-miR-6821-3p
- hsa-miR-6849-3p
- hsa-miR-6884-5p
- hsa-miR-6888-3p
- hsa-miR-6888-5p
- hsa-miR-6893-5p
- hsa-miR-7158-3p
- hsa-miR-7160-5p
- hsa-miR-7162-3p
- hsa-miR-764
- hsa-miR-766-3p
- hsa-miR-767-5p
- hsa-miR-7703
- hsa-miR-7854-3p
- hsa-miR-92a-3p
- hsa-miR-940
- hsa-miR-96-5p
